# FLYWCH1 (FLYWCH-type zinc finger 1)

Organism: Homo sapiens
Source: ChEA3 tissue library, pancreas
Content: genes co-expressed with the factor in samples of this tissue

Co-expressed genes (300):
CLCN7, PKD1P6, CAPN10, ZNF205, E4F1, FAAP100, PLEKHH3, TSC2, ZDHHC8, KMT2B, PPP1R12C, RHOT2, ZNF598, LRRC14, BRF1, CAPN15, UBALD1, OGFR, ZNF213, UNKL, HGS, RAB40C, RFNG, NUMA1, REXO1,
DGKQ, MAP2K7, AGAP3, RFX1, BRAT1, LMF2, WDR24, POLRMT, DHX34, PIGQ, MTA1, NRBP2, ZNF335, DVL1, FBRS, ANAPC2, PACS2, PRR12, ZGPAT, XAB2, MNT, SELENOO, DDX51, INTS11, EML3,
HDAC10, TRMT2A, LZTS2, WDR81, ZFTRAF1, EME2, ZNF517, PKD1, TBC1D10B, SH2B1, TNRC18, TEPSIN, CACTIN, SBF1, TBC1D17, GDPD5, STK11, C1orf159, NCOR2, UCKL1, MAP3K11, BCAR1, RNF31, TCIRG1, ARFGAP1,
DUS1L, BICRA, CLASRP, ZNF316, LIME1, HSF1, MAPK8IP3, NPEPL1, ZNF865, ZNF276, ATP13A1, INPP5E, SAMD10, EVI5L, POLM, SIX5, ATXN2L, INPPL1, TMEM259, FBXL8, IDUA, AMDHD2, GTF2IRD1, ZMIZ2, AXIN1,
MTG2, RTEL1-TNFRSF6B, DENND4B, IGHMBP2, TAFAZZIN, TSNARE1, SLC26A1, CSNK1G2, MIGA2, TRABD, NFKB2, AC093838.4, FBF1, KIFC2, RP11-1212A22.1, STK25, TUBGCP6, OSBPL5, SPSB3, GLI4, CIC, ZNF707, D2HGDH, GRK2, TRIM11,
CEP131, SIRT7, PNKP, MIB2, FZR1, DMWD, CEP164, WDR90, LZTR1, MED15, PCED1A, MED25, CTBP1, RHBDF2, LRFN4, SSH3, SCNN1D, DCAF15, RABEP2, ANKS3, FHIP2B, MGRN1, ANKRD13D, PRKD2, BTBD2,
FASTK, LRRC56, PKD1P1, APBA3, MROH1, ABHD17A, MAU2, SBNO2, ZNF444, SLC2A4RG, ADAMTS13, ZNF500, ATG2A, ARHGAP39, PLXNB2, IL17RC, KLHL17, ATAD3B, PIDD1, PPIL2, DMPK, VPS9D1, INO80E, ATN1, TRMT1,
INTS1, HDAC7, SPNS1, GATD1, TRMT61A, CIAO3, NCKAP5L, MBD3, SPATA20, PIP5K1C, MZF1, SNAPC4, SLC27A1, ENGASE, FBXL19, DDX11, RHBDF1, NEURL4, PROSER3, FCSK, TMEM44, ALDH16A1, GSDMD, SLC12A9, SIPA1,
SIN3B, FHOD1, RP4-583P15.15, PPP1R16A, PTPN23, MT-ND4, KAT2A, CROCC, CC2D1A, XRCC3, MUS81, PITPNM1, SGSH, MRI1, DNASE1L2, PLD2, MIER2, AP2A1, NDOR1, LCAT, LTBP3, TOP3B, CCDC142, DENND6B, ARAP3,
ZNF783, TRIOBP, RNF207, MIIP, TELO2, CCDC57, RP11-274B21.3, CCDC9, CYBC1, PNPLA2, ERF, ADAT3, SPPL2B, ABCC10, ARHGEF1, TEKTIP1, RTEL1, LRSAM1, ANKRD11, SF3A2, ARHGAP33, FBXL6, SPRN, PNPLA6, ZBTB48,
PRICKLE3, ABCA2, SLC26A6, RP11-291L22.9, SLC8B1, CASKIN2, CEP170B, ZNF282, THBS3, SLC75A1, RP11-958N24.1, CARD10, IRF3, FCHSD1, CICP14, AC145212.2, EHMT2, NPIPA1, AKAP17A, ABCD1, SCAMP4, EDC4, AP5Z1, CPSF1, TECPR1,
GET4, MAN2C1, DGKZ, TPCN1, FAM193B, SGSM2, AC141586.5, XYLT2, SLC39A13, DOCK6, SCRIB, PABPC1L, KMT5C, RPUSD1, NECAB3, ANKMY1, GGA1, ZNF579, ELMO3, SIRT6, SYMPK, SH3GLB2, EHBP1L1, LAMA5, SHROOM1
